Fasciola cinerea
Mus musculus, Enrichr library Allen Brain Atlas

Set type: genes expressed above or below the brain average in a brain structure
Resource: http://www.brain-map.org/

Up-regulated or higher (435):
Ddx3x, C3ar1, Cradd, Egflam, C4ORF26, Prps1l1, Notch3, Ppfibp2, Agbl2, Ggcx, Zic3, Rnase9, Rwdd3, Rnf111, Cemip2, Qrich2, Hpx, Ccnb3, Haus6, Igsf1, Efs, Dnajc3, Wdr72, Pus10, Stag2,
Opn1mw, Tmtc4, Kirrel1, Alox15, Itgb2, Lrig3, Serpinh1, Lep, Asb15, Tbpl2, Ggn, Bcl10, Iqgap1, Mki67, Hpdl, Phldb2, Elf1, Klhl21, Lman1l, Agr2, Tst, Ccdc15, Dock5, Slamf1, Clec4g,
Acot12, Kif15, Slc13a2, Ebf2, Adam7, Epha7, Folr1, Rhpn1, Mst1, Fam149a, Kcnmb1, Or2v2, Il36a, Ctrl, Adamts5, Zfp82, Lrguk, Hpn, Ace, Pkd1l1, Krt31, Mad1l1, Amhr2, Angptl7, Nrm,
Prim1, Pglyrp3, Pygl, Cd300lb, Zfp507, Clu, Zswim5, Osmr, Kcng2, Tekt4, Mrgprx3-ps, Ccl25, Btbd9, Cd82, Cst5, Slc18a1, Dennd2b, Zfp341, Ss18, Adgrf4, Nedd9, Pkd1l2, Gprin2, Ffar3, Hspb8,
Myot, Cab39l, Traf3ip2, Lins1, Xcl1, Mmgt1, Cyp7b1, Csf1, Hpf1, Or5ar1, Pole, Ptpn1, Id1, Pyy, Prps2, Cd163, Ebpl, Cldn2, Zfp689, Ly9, Nlrc3, Chchd4, Rpl7l1, Ctsc, Slc22a6,
Myo1g, RNASET2, Dock6, Ccl17, Itgb5, Calcrl, Dcst1, Klrd1, Ankrd61, Limd1, Acsl1, Ormdl1, Fzd4, Gpt2, Gdpd3, Uxt, Tmprss11a, Ankrd17, Smad5, Fancc, Lss, Agmo, Fzd10, Gpr19, C2ORF82,
Sult6b1, ADH1C, Dnajb13, Slc10a2, Il10, Alpk1, Gpat3, Cd38, C8ORF82, Cdc14a, Raver1, Btla, Slc35f2, Abcc9, Fbxl13, Nt5c1b, Inppl1, Gpr55, Zfyve26, Cnfn, Spink8, Cpt1a, Sema3b, Abcb10, Aicda,
Grtp1, Kiss1, Cd9, Fzd2, Prlr, Cst11, Pyroxd2, Slc31a1, Poll, Tmem87b, Cdh5, Il1b, Tfpi2, Slc24a1, Cdc14b, Cd14, Abcb11, Ticam1, Mrc1, C3ORF67, Coq4, Plxnc1, Mylk3, Npm3, Or10w1,
Gpr161, Pbxip1, Msr1, Nlrc5, Plac8, Pltp, Ttc16, Rapsn, Cox18, Ccl28, Musk, Aspm, Aldob, Banf2, Ddx3y, Ubqln2, Nmu, Colec12, Acy3, Rest, Mbd3l1, Btn2a2, Arhgap12, C5ORF45, Cenpp,
Serpinb12, Wnt2, Nmur2, Ermap, Slc22a13, Ryr3, Popdc1, Lrrc25, Catsper3, Bpifb4, Stc2, Ntf3, Zfp511, Lrit2, Cd79b, Slc24a5, Gata5, Tmod3, Ing5, Nxph2, Cish, Nfkb2, Ugt2a2, Msx1, Hepacam2,
Slc25a29, Sostdc1, PIH1D3, Commd8, Cnn2, Fads2, Prdm6, ZNF449, Pygm, Spast, Atf7, Thumpd2, Slc15a3, Efemp1, Lrrc69, Stab1, Muc15, Bmp10, Mcm7, Capn6, Agpat2, Serpini2, Lamb2, Cdca4, Chsy1,
Epas1, Tshr, Pcdh9, Edn1, Tgfb2, Dynlt4, Csf3r, Mr1, Itga11, Trp53, Bcl3, Vcam1, Hunk, Inhbe, Spaca7, Lsm14b, Bcl2a1a, Lrrc10, Pnma5, Cenpn, Ms4a8a, Apoa1, OR4C45, Meig1, Zbtb20,
Art5, Cltrn, Prss50, Rin3, Nkg7, Ugt2a1, Hesx1, Abraxas2, AIM1, Rftn2, Pigv, Capsl, Aldh2, Arhgef16, Itga1, Sox17, Cutc, Tfcp2l1, Zkscan5, Fcgr2b, Ppig, TTC30A, Prc1, Parp4, Mall,
Birc3, Slc46a2, Abca4, Avpr1a, Mif4gd, Pilra, Nrg3, Cldn1, Tm7sf3, Aass, Cacna2d4, Lamp3, Lefty2, Foxa1, Tes, Nfatc3, Cul4b, Myh7, Ntsr2, Efna4, Hjv, Ffar2, Ooep, Vezf1, CYP4F22,
1700024G13Rik, Smpdl3a, Msln, Ptger3, Zmynd10, Ccdc25, Hoxa4, Ifitm3, Hgd, R3hdml, Clec7a, Smpx, Vpreb3, Ccdc13, Patz1, Erich6b, Csn2, Spn, Pgpep1l, Igsf5, Dock7, Col9a3, Sack1b, Srms, Riiad1,
Itln1, Mybl1, Ribc2, Gjb3, Pdgfrb, Mmp14, Pde1c, Adh4, Dok2, Ttc21a, C11ORF70, Hyal4, Erbb3, Pold1, Nlrp12, Zkscan14, Sorbs3, F11r, Bfsp2, OR1S1, Cpne3, Cnot2, ZNF764, F13a1, Sgk1,
Il7, Srd5a1, Kansl1l, Kcnmb3, Arpc1b, Lipk, Mrm2, Col8a1, Gtsf1, Znrf4, Hnrnph3, Gata1, Slc28a3, Meox2, SLCO1A2, Lyz1, Pou4f1, Prpf4, Elavl1, Colec10, Ciao2a, Ces5a, Klk12, Tsga13, Plxnb2,
Krt75, Clec4d, F5, Ednra, Fgf2, Ptger1, Chd1, Bend7, S100a1, Zbtb41

Down-regulated or lower (438):
6430548M08Rik, Abca3, Acadvl, Acbd6, Ache, ACSM2A, Adcyap1, Adcyap1r1, Add2, Agfg1, Agrp, Alkbh4, Alkbh6, Angptl2, Ank1, Ankib1, Ap2m1, Apc2, Arhgef15, Arrb1, Art3, Atp6v0c, Atp8a2, Atpaf1, Atxn2,
B4galt5, Bag2, Barhl1, Bax, Bcap31, Bcas2, Bcl7c, Bdkrb1, Bet1l, Bnip3, Bri3bp, C12ORF43, C17ORF49, C1ORF116, C1ql4, C1qtnf6, C20ORF27, C3ORF62, C5ORF42, C6ORF136, C7ORF34, C7ORF62, Cacna1g, Cacng5, Cadm1,
Cadm3, Camsap1, Camta1, Caskin2, Cby3, Ccdc136, Ccdc22, Ccdc81, Ccdc82, Ccpg1, Ccr7, Cd200, Cdca7, Cdca8, Cdcp1, Cdh22, Cdyl, Cenpl, Cep350, Cer1, Cetn2, Cfb, Chdh, Clcn6, Cldn8,
Clec12a, Clstn3, Cpxcr1, Crem, Csdc2, Cstf2, Ctps2, Cux2, Cxcr6, CYP4A22, Ddx46, Deaf1, Dennd2c, Dgkk, Cit, Diablo, Disp2, Dmac2, Dmbx1, Dmrt1, Dnajc27, Dnm3, Dnmbp, Dnmt1, Dpp10,
Dpysl2, Dscam, Dusp26, Dync1i1, Dyrk1a, E2f3, Eaf2, Ece1, Ece2, Eea1, Efhd2, Eid3, Elavl2, Elmo1, Elovl5, Ensa, Eogt, Epha8, Epm2a, Eppk1, Erbb2, Esco2, Etnk2, Evl, Exosc5,
Ezr, Fabp12, Fam199x, Fbrs, Fbxo2, Fbxo3, Fgf1, Fgf12, Fkbp6, Flii, Flywch2, Fndc3a, Foxb1, Fsd1, Fubp1, Fxyd6, Gabra3, Gabrg1, Gan, Ganc, Gap43, Gdf2, Gfi1b, Ghsr, Glb1,
Glra2, Glrb, Gne, Gng11, Gpsm1, Gpx6, Gria4, Grik2, Grip2, Grm1, Grm8, Gsdma, Gtf2f2, Gtpbp4, Gsr, Hadha, Haus4, Heyl, Hormad2, Hoxb6, Hoxc5, Hpcal1, Hrh1, Hsd17b13, Hsf4,
Htr7, Idh1, Igdcc4, Il12rb1, Iqsec3, Isg15, Itgax, Itsn1, Jag2, Kcnc2, Kcnk6, Kcnt1, Kdm2a, Kdm5d, Khdrbs2, KIAA1024L, Kif20a, Kif2c, Kif5a, Kifc1, Kin, Klc1, Klhdc2, Klhl11, Klhl7,
Klk7, L1cam, L3mbtl1, Larp4b, Lipa, LOC728392, Loxl3, Lpar3, Lrrc24, Lrrc49, Lsm5, Lypd6b, MAGEA11, Mageb5, Magel2, Map4k2, Mapk11, Mapt, Mark2, Mastl, Mdga2, Mdh1b, Meis2, Mest, Metrnl,
Mical3, Miip, Mmp19, Moap1, Mre11a, Mrpl43, Mrps18b, Mta3, Myh11, Myo1f, Naa10, Nae1, Nap1l2, Nap1l5, Napa, Nat8l, Ncam1, Ncapg, Ncoa7, Ndn, Negr1, Nfs1, Nid1, Nme1, Nmur1,
Nova1, Npffr2, Nqo2, Nr2f2, Tec, Nrg2, Nsdhl, Nsg1, Nub1, Olig2, Omg, Opa1, Oprl1, Osbpl5, Oxtr, P4htm, Pacsin1, Pax8, Pcdh17, Pcdhb12, Pcp2, Pcsk1, Pcsk1n, Pdcd11, Pde6d,
Pdhb, Peg10, Phactr4, Phf1, Phtf1, Pkhd1, Pkn1, Pak1, Pla2g4b, Plcb4, Plcxd2, Plekhb2, Plk1, Plk5, Pllp, Pnma8b, Pnpla6, Podxl2, Polr3gl, Pou1f1, Ppm1m, Ppme1, Ppp1r14b, Ppp2r1a, Ppp2r5b, Praf2,
Prdx2, Prkar1a, Pkd1, Prokr2, Prph, Prss56, Prune2, Psmd12, Ptp4a1, Pyroxd1, Raly, Rap1gap2, Rbck1, Rcan2, Resp18, Rgs7, Rimklb, Rims2, Rims3, Ripply3, Rit2, Rnaseh2a, Rnd1, Rnf208, Rnf25,
Rorc, Rp9, Rps13, Rufy2, Rusc1, Rxfp4, Sall1, Sar1b, Sars1, Sbsn, Sc5d, Scamp3, Scn11a, Sema3f, Sema4f, Sema4g, Sesn3, Sgsm1, Sh3bp5l, Sh3kbp1, Shisa9, Slc20a1, Slc30a9, Slc36a1, Slc6a11,
Slc7a13, Slc7a6, Slitrk6, Smad9, Smarcd3, Smc6, Acat2, Soat2, Sorcs1, Sox21, Spire2, Spock2, Srxn1, Stat5a, Stc1, Stil, Stxbp1, Sv2c, Svop, Syt2, Syt4, Tac1, Taf4b, Taf5, Tagln3, Tbc1d4,
Tbl3, Tbx15, Tcea2, Tceal9, Tcf20, Tecta, Terf2ip, Tex10, Tex2, Tfcp2, Tgm5, Thra, Tmem11, Tmem125, Tmem135, Tmem145, Tmem163, Tmem35a, Tmem63b, Tmie, Tmigd1, Tmx2, Tnnt3, Tnrc6a, Tpbg,
Tprg1l, Tpx2, Trim26, Trim66, Trnau1ap, Trpm2, Tspan17, Ttc22, Ttc3, Ttll1, Tuba1a, Tubb2a, Txnl4a, Ube2b, Ubr4, Ugt1a1, Usp10, Utp6, Vamp1, Vasp, Vcp, Vps37b, Vps72, Vwa5b2, Wnt1,
Xpo6, Zbtb38, Zcchc12, Zdhhc19, Zfp143, Zfp276, Zic4, ZNF184, ZNF483, Zwint, Zyx
